Organism: Caenorhabditis elegans
Source: WormEnrichr library GO Biological Process 2018
Set type: genes annotated to a Gene Ontology biological process

Genes (65):
cyb-1, W05G11.2, cmd-1, zyg-1, cdc-14, cya-1, par-5, cdk-1, mkk-4, cdk-11.2, dct-1, bub-3, daf-16, cst-1, kin-18, mes-1, cdk-2, Y71G12B.27, jun-1, mig-15, sas-6, max-2, B0198.3, pak-1, cdk-8,
cya-2, strd-1, lin-9, dpl-1, cks-1, lmn-1, gck-1, cdk-11.1, dyf-18, skpt-1, cyb-3, sek-4, flr-4, lin-35, sek-3, mek-1, sek-6, mtk-1, mek-2, plk-1, cdkr-3, C01C4.3, sek-5, cyd-1, skr-2,
jkk-1, sek-1, cyb-2.1, cyb-2.2, mdf-2, cst-2, gad-1, gck-4, san-1, gck-3, nos-2, T12C9.7, gck-2, pak-2, cye-1

Gene set: regulation of cell cycle (GO:0051726)
